early endosome to late endosome transport
Drosophila melanogaster, Gene Ontology annotations

The directed movement of substances, in membrane-bounded vesicles, from the early sorting endosomes to the late sorting endosomes.

Identifier: GO:0045022
Parent terms: is a vesicle-mediated transport between endosomal compartments
Aspect: biological process
Evidence codes: IBA biological aspect of ancestor; IEA electronic annotation; IMP mutant phenotype; ISS sequence or structural similarity

Genes annotated directly (8):
- dor (deep orange): involved in, IMP PMID:24821423
- Snx16 (Sorting nexin 16): involved in, IBA
- mop (myopic): involved in, IMP (has input wls) PMID:24821423; IBA
- Hrs (Hepatocyte growth factor regulated tyrosine kinase substrate): involved in, IMP PMID:24821423
- Rbcn-3A (Rabconnectin-3A): involved in, IBA
- Als2 (Amyotrophic lateral sclerosis 2): involved in, IMP (has input fz2) PMID:33683284
- CG6005 (uncharacterized protein): involved in, IEA; IBA
- Klp98A (Kinesin-like protein at 98A): involved in, ISS
